ZSCAN21
Homo sapiens, miEAA, miRTarBase mature

microRNAs (7):
hsa-miR-1277-5p, hsa-miR-4282, hsa-miR-4635, hsa-miR-520d-5p, hsa-miR-524-5p, hsa-miR-526b-5p, hsa-miR-5585-3p
